Organism: Sus scrofa
Source: miEAA, miRBase Cluster precursor

microRNAs (3):
ssc-mir-183 ssc-mir-182 ssc-mir-96

microRNA set: chr18 20030651 20035295
